Gene set: PMC9445361-Table 7.xlsx-Table S7-TABLE S7 Core DEGs Between TR-DDR Score High- And Low-Group Tumors Overlapping In More Than 3 Cancers DDR1
Species: Homo sapiens
Database: Enrichr library Rummagene kinases
Study: PMC9445361
Set type: gene sets mined from supplementary tables of open-access papers
Resource: https://rummagene.com/

Genes (88):
ADIPOQ AFP CARTPT CASP14 CCNE1 CHAT CHIA COL2A1 COX7B2 CPLX2 CRABP1 CT45A1 CT45A10 CT45A2 CT45A3 CT45A5 CT45A6 CT45A7 CT45A8 CT45A9 CXCL13 DEFA5 FABP4 FOXG1 HOXD11
IGF2BP3 IL22RA2 KRT78 LBP LCN15 LHX8 LIN28A LIN28B MAGEA1 MAGEA10 MAGEA11 MAGEA12 MAGEA2 MAGEA2B MAGEA3 MAGEA4 MAGEA6 MAGEA8 MAGEA9 MAGEA9B MAGEB1 MAGEB2 MAGEB4 MAGEC2 MYBL2
NKX2-5 PASD1 PEBP4 PRSS1 PRSS2 PRSS3 PRSS3P2 RTL1 SLC6A14 SLC6A15 SMC1B SP9 SST SSX1 SSX2 SSX2B SSX3 SSX4 SSX4B SSX5 SSX6P SSX7 SSX8P SSX9P TERT
TEX15 TLX3 TPTE TPTE2 TRARG1 UBE2C UGT1A10 UGT1A7 UGT1A8 UGT1A9 VAX1 ZIC1 ZIC5
